proline-tRNA ligase activity
Pseudomonas aeruginosa PAO1, Gene Ontology annotations

Catalysis of the reaction: ATP + L-proline + tRNA(Pro) = AMP + diphosphate + L-prolyl-tRNA(Pro).

Identifier: GO:0004827
Synonyms: prolyl-tRNA synthetase activity
Parent terms: is a aminoacyl-tRNA ligase activity
Aspect: molecular function
Evidence codes: IBA biological aspect of ancestor; IEA electronic annotation

Genes annotated directly (1):
- proS (proline--tRNA ligase): enables, IEA; IBA
